EOMES (eomesodermin)
Homo sapiens, ChEA3 tissue library, upper GI

Content: genes co-expressed with the factor in samples of this tissue

Co-expressed genes (300):
RP4-668E10.3, KRT8P2, RP11-681L4.2, GNGT1, CRYBA2, RP11-75A9.1, XKR3, RP11-21G20.4, RP11-210H10__A.1, GVINP2, GAPDHP45, EIF4E2P2, YBX2P1, NPM1P12, KRT18P8, AC144838.3, IGBP1P4, GMFB, CDRT15P5, ZNHIT1P1, RP11-64C12.7, SLC34A1, IL4, EIF3LP3, RP11-386G11.11,
ZNF541, UQCRBP3, CALM1P2, ACTBP7, CCDC34P1, KRT8P43, S1PR4, RP11-367H5.8, RP11-142L4.2, RP1-127B20.4, MED15P7, NPSR1, KRT18P16, HNRNPCP10, CTD-2224J9.8, EIF4A1P1, NPM1P42, RP11-115D7.3, RPS3AP24, MGAT2P1, RP11-609L23.2, OR52N4, RNFT1P3, GAPDHP14, NKX3-1,
NABP1, RPSAP67, AC016772.4, RP11-586E1.1, LHX1, RP11-100N3.2, LL0XNC01-16G2.1, AC025750.7, IMMP1LP3, RP11-336N8.1, RP6-166C19.22, RPS17P15, NEFHP1, RP5-1099C19.2, AGGF1P4, CTD-2102P23.1, KLLN, RP11-677O4.4, GNAI2P2, RP11-143N13.3, HAO1, RP11-60C6.3, KRT8P50, PRSS46P, RP11-1072C15.7,
THUMPD1P1, RP11-561N12.2, FYTTD1P1, TUBB4BP2, RPL13AP, PNLIP, EEF1B2P5, NDUFB2P1, RPS2P41, OR7D1P, RPS26P49, ZNRF4, EYA1, RP11-77P16.1, RPL23AP26, UCN2, RP5-908D6.1, CTD-2313N18.8, RPL34P3, ZFAND6P1, YBX1P6, RP11-497J7.1, NF1P6, RPL36P20, RP11-66N5.2,
GPM6A, HSPA8P17, DYTN, LRTM1, SPMAP1, CTB-88F18.4, HS3ST1, CST2, RP11-536C10.14, BAP1, RPS26P56, CTC-461H2.3, SH2D2A, SENP7, RP11-474C8.3, NLRP9P1, HMGB1P32, RP11-154D6.2, HMGN1P14, AKAP4, HNRNPKP5, FCER2, RP11-25P11.2, HTATSF1P1, RP11-466G12.2,
OR11H1, SLC16A14P1, RP11-589M4.2, RP11-216M21.4, RP11-93H10.1, SLITRK2, KRT18P46, SSX9P, ESRRB, RPL3P11, PRCP, RP11-507K13.6, RP11-359M6.2, SLAMF1, CTD-2045M21.1, HS3ST3B1, OR2A2, OR10R3P, RP4-590F24.1, USP17L6P, RP11-217O12.1, VN2R1P, TERF1P3, AC004129.7, IGLV3-12,
TFAP2C, AC073465.1, TMPOP1, ZNF890P, RNF6P1, HMGB3P19, RPL7P52, NUDT19P4, RP3-455H14.1, APOC2, RP6-22P16.1, RP11-44N17.1, NDUFS5P5, TUBBP11, KB-1090H4.2, NHP2P2, RP13-266I11.1, OR4C50P, RP5-994D16.11, RP11-179A10.2, SOD1P1, KLHL34, BZW1, COX5BP2, PPM1N,
SLC25A5P4, NKX2-5, MARK2P15, RP13-93L13.2, RP11-93O17.2, ADAM30, PPARA, KRT19P3, MTND6P25, RPL26P9, APCDD1L, AC006326.3, RP11-115A15.4, RPL35AP23, NOG, MYOG, VSTM1, KPNB1, RP11-767C6.1, ZNF414, OLA1P1, RPS10P27, RP1-91J24.1, IGBP1P5, RP11-386B13.1,
AC006509.7, PGAM1P13, RPSAP33, ARID3A, RP11-347C12.9, TRIM41, RP11-163O19.10, SULT1A1, FADS3, CRB1, RP11-404E12.1, SRSF6, RP13-977E11.1, RHEBL1, HMGN1P30, HNRNPA1P71, U82671.8, EIF3KP3, SET, SOX14, RP11-435O11.5, HEATR9, TTC39C, YBX1P9, BROX,
KRT18P24, GOLGA6B, RP13-228J13.8, RP11-340I6.5, HAS1, KRT18P68, ZNF26, MARCHF6, RPS3AP46, RP11-616K6.1, CCT5P1, OR4F5, AC112229.6, PSMC1P4, UBE2V2P1, ANKRD1, CACNG1, RP13-313G19.2, RPL23AP31, EEF1B2P1, RPL39P26, MTA2, SLC3A1, RP11-350E12.6, AC012497.2,
RP11-588F10.1, EI24P4, RP11-1O7.1, RP11-736N17.11, RP11-325M4.2, RP11-715F3.1, RP11-46P12.1, HMGN1P7, HNRNPA1P19, OPRPN, ZC3HAV1, TET1P1, AF238380.8, SCIN, RP11-536C10.21, RIC8B, RP11-415I12.1, RPS2P2, EEF1A1P26, PCDHB1, RP5-945F2.1, SOCS2, AC008810.1, AL135745.1, ADAM17,
SLC2A4, AMZ2P2, GTF2IP13, DPPA5P1, FRG2JP, OR5W2, TRAV6, RP11-22C8.1, WIPF3, PRDX2P3, SPATA4, SRRM5, SYT14, SUMO2P18, ETF1P3, RP11-758G22.2, SHOX, RP11-363H12.1, LCMT2, ZNF877P, SPATA12, BTBD7P1, KRT8P49, RPS15AP32, CTD-2062F14.2
